Trim62
Mus musculus, miEAA, miRTarBase mature

microRNAs (11):
mmu-miR-466q mmu-miR-467f mmu-miR-669c-3p mmu-miR-466i-3p mmu-miR-7b-5p mmu-miR-7042-3p mmu-miR-362-3p mmu-miR-329-3p mmu-miR-15a-5p mmu-miR-466f-3p mmu-miR-467g
